Organism: Mus musculus
Source: Gene Ontology annotations
Aspect: biological process
Evidence codes: IBA biological aspect of ancestor; IDA direct assay; IEA electronic annotation; IMP mutant phenotype; ISO sequence orthology; ISS sequence or structural similarity

Genes annotated directly (11):
- C1galt1 (core 1 synthase, glycoprotein-N-acetylgalactosamine 3-beta-galactosyltransferase, 1): acts upstream of or within, ISO PMID:11677243
- Galnt10 (polypeptide N-acetylgalactosaminyltransferase 10): involved in, IEA
- Xxylt1 (xyloside xylosyltransferase 1): involved in, IDA PMID:26414444; IBA; ISO
- Gcnt1 (glucosaminyl (N-acetyl) transferase 1, core 2): involved in, IMP PMID:9881978; ISS; IEA; ISO
- Galnt14 (polypeptide N-acetylgalactosaminyltransferase 14): involved in, IEA
- Galntl6 (UDP-N-acetyl-alpha-D-galactosamine:polypeptide N-acetylgalactosaminyltransferase-like 6): involved in, ISO
- Gxylt2 (glucoside xylosyltransferase 2): involved in, ISO
- Galnt6 (polypeptide N-acetylgalactosaminyltransferase 6): involved in, ISS; IEA; ISO
- Gxylt1 (glucoside xylosyltransferase 1): involved in, ISO
- Galnt4 (polypeptide N-acetylgalactosaminyltransferase 4): involved in, ISS; IEA
- Pomgnt1 (protein O-linked mannose beta 1,2-N-acetylglucosaminyltransferase): involved in, ISS; IBA; IEA; ISO

Genes annotated directly: involved in, IEA; ISO (6):
Galnt1 Galnt13 Galnt16 Galnt18 Galnt2 Galnt3

GO term: protein O-linked glycosylation via N-acetylgalactosamine
A glycoprotein biosynthetic process starting with the covalent linkage of an N-acetyl-galactosamine via an alpha-glycosidic bond to the oxygen atom of a serine or threonine side chain in a protein, which can be further elongated with the sequential addition of sugar units resulting in the formation of a protein O-linked glycan.
Identifier: GO:0016266
Synonyms: core O-glycan biosynthetic process; O-glycan processing; protein O-linked glycosylation via N-acetyl-galactosamine
Parent terms: is a protein O-linked glycosylation
